# mmu-miR-324-5p

Organism: Mus musculus
Source: RegNetwork

Targets (233):
Clip3, Nfya, Rrad, Dlg5, Psme3, Oaz1, Rybp, Itga1, Plek2, Trps1, Smo, BC030476, Casz1, Myoz2, Zfp655, Porcn, Rnf214, Gpc1, Pdgfrl, Mif4gd, Mchr1, Gng3, Nacc2, Rnf44, Ryk,
Oaz2, Slc22a1, Scamp5, Elavl1, Mmp2, Rps6kb1, Cdk16, Sprr2a1, Tlk1, Zbtb4, Lrrn2, Ppp2r5d, Mrpl33, Whr1, Crhr1, Rasl2-9, Ubqln3, Ube2v1, Scamp3, Ccar1, Tbk1, Zfp617, Rab37, Borcs6, Meox1,
Krt4, Eya4, Sinhcaf, Dbndd2, Tet3, Slc25a28, Sulf2, Slco3a1, Sp1, Mamdc2, Itsn1, Lrch1, Pafah1b1, Ola1, Map4k2, Klc4, Ccne1, Pus7, Gga2, Defb4, Ankrd13b, Thap11, Pbx1, Doc2a, Neurod6,
Arid5b, Klf3, Gch1, Rsrc2, Taf4, Ogt, Plekhs1, App, Dmrt3, Siah2, Sack1g, Setbp1, Adgrb1, Ppp1r12b, Anxa4, Dio3, Zfp91, Tfip11, Nsmce2, Atp7a, Cnot2, Nemp1, Rnf169, Ffar3, Mapk7,
Nhsl2, Esrrg, Ccl19, Melk, Emid1, Parvb, Nfkbil1, Mgat3, Map4k3, Yod1, Zfp710, B4galt7, Rad51d, Ggt7, Lmx1a, Rnf122, Naa30, Efna5, Plp1, Fcgr2b, Umod, Smarca4, Tor1b, Klf6, Bbx,
Gmpr, Snai1, Kcnd2, Fbxl16, Scamp1, Rab8b, Sp6, Slitrk4, Cad, Cops7b, Il25, Noazfp, Dgka, Neurl3, Ppip5k1, Thra, C1ql3, Mef2d, Triap1, Ocm, Klhdc8b, Eda, Eif3j1, Mlec, Mypn,
Gjc1, Clcn6, Otub1, Gdf6, Tmem164, Pabir1, Atp1a1, Tln1, B4galt3, Unc5c, Luc7l3, Pou3f1, Galc, Adam15, Gstcd, Ubxn8, Aifm1, Tmcc1, Abraxas2, Slc10a7, Kcna2, Kdm5b, Usf2, Htra1, Ran,
Slc2a8, Ascc2, Smtn, Rc3h2, Tsen54, Npepps, Ssu2, Itgae, Amer1, Unc45b, Rtn1, Arid1a, Ppef2, Arc, Zfx, Sbno1, Lonrf1, Zfp784, Ptpn14, Dlc1, Speg, Dmwd, Prom1, Dapk1, Zhx3,
Sesn1, Pptc7, Ngdn, Septin3, Gnb1, Atp10b, Cuedc2, Camk2g, Zfp384, Mocs1, Ece2, Dst, Slc45a1, Col23a1, Tmem101, Slain1, Ubd, Sptbn4, Ppp1r12c, Nfat5, Tsr2, Wdr95, Fubp1, 6430571L13Rik, Msi2,
Fbxo11, Krt31, Myo18a, Camkv, Psmd3, Zc3h4, Vdac1, Selenoi
